# MP_PROLONGED_METESTRUS

Organism: Mus musculus
Source: MSigDB 2026.2.Mm, Mammalian Phenotype Ontology

increase in the length of the metestrous phase of the estrous cycle in female animals

Members (11):
Grem2, Il2rg, Bmi1, Tac2, Cbs, Gnrhr, Csf2, Hoxa5, Nr2f2, Rora, Nsmf

Exact source: MP:0009020
